GO term: COPII receptor activity
Species: Mus musculus
Database: Gene Ontology annotations
Description: Binding specifically to a substance (cargo) to deliver it to a COPII transport vesicle. Cargo receptors span a membrane (either the plasma membrane or a vesicle membrane), binding simultaneously to cargo molecules and coat adaptors, to efficiently recruit soluble proteins to nascent vesicles.
Identifier: GO:0097020
Parent terms: is a cargo receptor activity
Aspect: molecular function
Evidence codes: IBA biological aspect of ancestor; IDA direct assay; IEA electronic annotation; ISO sequence orthology

Genes annotated directly (2):
- Tex261 (testis expressed gene 261): enables, IEA; IBA
- Surf4 (surfeit gene 4): enables, IDA PMID:33186557; IEA; ISO
